# EGR3 (early growth response 3)

Organism: Homo sapiens
Source: ChEA3, Enrichr query co-occurrence library
Content: the 300 genes that most often appear with the factor in gene lists submitted for enrichment analysis

Co-occurring genes (299):
EGR1, EGR2, FOS, FOSB, NR4A1, ATF3, BHLHE40, NR4A3, NR4A2, DUSP5, DUSP6, DUSP12, JUNB, PTGS2, JUN, KLF4, IER3, DUSP4, ZFP36, RGS2, GADD45B, SGK1, CDKN1A, MAFF, PHLDA1,
THBS1, CCN1, TRIB1, BTG2, DDIT4, FOSL2, HBEGF, CXCL10, KLF10, IER2, CCN2, MYC, CSRNP1, NOL3, GEM, FOSL1, TNFAIP3, SOCS3, AURKB, CCL2, KLF6, INHBA, IRS2, SERPINE1, CXXC1,
DLEC1, VEGFA, CXCR4, LIF, ADM, SLC2A3, DUSP2, PLK2, SERPINB8, CCND1, EMP1, NFKBIZ, HOOK2, IL6, GATD3, PMAIP1, PXDN, ADAMTS1, GDF15, CNTN1, CYP1B1, MAFB, TXNIP, BCL6, CXCL2,
SIK1, NFKBIA, PTP4A3, SPRY2, PLAUR, NFIL3, KLF2, PPP1R15A, DPYSL2, ID2, CCND2, ID3, SMIM29, RGS16, ID1, HMOX1, CD83, PMEPA1, IL1B, SLC7A5, ENC1, RHOB, ERRFI1, PFKFB3, RND3,
CXCL8, SLC7A11, INSIG1, LONP1, SOX9, CEBPB, PGAP3, CXCL1, ZFP36L1, AREG, SPRY4, ICAM1, IER5, G0S2, GADD45G, KLF9, SMAD7, CACNA1A, ID4, COL1A1, NDRG1, CXCL12, KDM6B, ZBTB16, FN1,
PLPPR3, MT2A, TIPARP, IGFBP5, ENPP2, IGFBP3, CD44, GADD45A, ETV5, TINAGL1, SOCS2, LRIG1, IGFBP4, NCOA3, PDE4B, ARID5B, TIMP3, TIMP1, TNFRSF12A, FHL2, THBD, EDN1, SDC4, PDK4, AKAP12,
CEBPD, SERPINB2, TSC22D3, ANGPTL4, TNC, EGR4, RASD1, VSIG2, NPTX2, PRDM1, BMP2, HOOK1, HEY1, PLPP3, EFNB2, FST, CLU, C3, LPL, ITM2C, JUND, TRAF3, CAMK2N1, VCAN, SERPINE2,
IRF1, CITED2, GPRC5A, GPNMB, CA2, VIM, CSTB, PLK3, GJA1, ABCA1, STC2, RRM2, EPAS1, DDR2, NAB2, MLF2, MRTFA, MMP9, ETS2, SEMA7A, HOMER1, ANXA1, PLAT, KLF5, ARL4C,
NPPC, RASGRP1, ALDH1A3, EPHA2, NEDD9, TAMALIN, VGF, BCL3, RGS1, PRNP, FABP5P1, PTX3, NPTX1, FSCN1, SLC38A1, TGM2, LEF1, SLC2A1, STC1, BASP1, CX3CL1, SPRY1, ANXA3, HHAT, TGFBI,
MAF, LPAR1, PLAU, GPX3, LDLR, JAG1, SULF1, BTG1, DUSP10, MCL1, CELSR1, PRKCB, OSER1, CD69, FGFR1, SOX4, ITGA6, CREB5, DDIT3, GBP2, ADRB2, PCDHB16, RGS4, SERTAD1, GAS7,
EDNRB, CHAC1, LOXL2, AHR, ZFP36L2, FOXO1, MN1, HIVEP2, FZD9, PTGER4, RGCC, MEF2C, MAP3K8, CD55, FOXC1, GSN, SMAD3, NUAK1, BACH2, NAMPT, IFIT1, TGFBR3, MGLL, NRP1, EBF1,
BCL11B, CXCL14, BDNF, MEST, HTRA1, CPA4, ADAM19, SPHK1, IFIT3, CHD6, TFPI2, MGP, LMNA, NFATC2, IRF8, KCTD12, COL5A1, HECA, FBXO32, ATP1B1, NAV2, FADS1, APOD, AHNAK
